Regulator: FOXM1 (forkhead box M1)
Species: Homo sapiens
Database: RegNetwork

Targets (21):
APOE, AR, BRIP1, BTG2, CCNB1, CDC25A, CDC25B, CDC6, CDH1, CDK1, CDK2, CDKN2A, CREBBP, CYP3A4, FGB, KRT15, MYC, SFTPB, STAT3, VEGFA, VEGFB
